Organism: Candida albicans SC5314
Source: Gene Ontology annotations
Aspect: cellular component
Evidence codes: IBA biological aspect of ancestor

Genes annotated directly (2):
- SAC3 (Sac3p): part of, IBA
- CAALFM_C111910WA (uncharacterized protein): part of, IBA

GO term: transcription export complex 2
A protein complex that couples SAGA-dependent gene expression to mRNA export at the inner side of the nuclear pore complex (NPC). The TREX-2 complex is tethered to the inner side of the NPC via the nucleoporins Nup1 and Nup60; in S. cerevisiae it contains Sac3p, Thp1p, Sem1, Sus1p and Cdc31p.
Identifier: GO:0070390
Synonyms: Sac3-Thp1-Sus1-Sem1-Cdc31 complex; TREX-2 complex
Parent terms: is a nuclear protein-containing complex
